PMC6208860-12035 2018 1036 MOESM1 ESM.docx-1-DOWN-regulated AD-genes 5
Homo sapiens, Enrichr library Rummagene signatures

Study: PMC6208860
Set type: gene sets mined from supplementary tables of open-access papers
Resource: https://rummagene.com/

Labelled down (84):
MYH10 MRPS22 MKRN2 NAP1L5 MCM4 NDRG4 ME2 MORF4L2 MCCC2 NAPB METTL22 MTHFD1 MTX2 MPO NRCAM NDUFS5 NOMO1 MPL MRPL16 MIEF2 MKX NOVA1 MRPS25 MYOZ3 MESP1
MROH7 NIPSNAP3B NDUFB1 NPB NALCN MECR NEUROD6 NAP1L3 MRPS35 MYO18B MEMO1 MNAT1 MOCS2 MRAP2 NEFM MTMR9 NT5E NDUFV1 NRBP2 NOXA1 NRN1 MRPL24 NIPSNAP3A NPM2 NOL4L
MRPL40 MPI MTCH1 NDUFA7 NOS2 NDUFB8 MEAF6 NIF3L1 NEFL NDUFA1 MRPL20 MPV17 NOMO2 NEU1 NARS1 MSANTD3 NKD2 MPP1 NLRP3 MCEE NFS1 MYB NIT1 NECAB1 NGRN
NOMO3 MTR MRPL32 NAP1L2 NKAIN2 MRPS18A MRPL54 MRPL2 NT5DC3
